# methylenetetrahydrofolate reductase [NAD(P)H] activity

Organism: Xenopus tropicalis
Source: Gene Ontology annotations
Aspect: molecular function
Evidence codes: IBA biological aspect of ancestor; IEA electronic annotation

Catalysis of the reaction: (6S)-5-methyl-5,6,7,8-tetrahydrofolate + NAD(P)+ = (6R)-5,10-methylene-5,6,7,8-tetrahydrofolate + NAD(P)H + H+.

Genes annotated directly (1):
- mthfr (methylenetetrahydrofolate reductase (NAD(P)H)): enables, IEA; IBA

Identifier: GO:0004489
Synonyms: 5,10-methylenetetrahydrofolate reductase (FADH) activity; 5,10-methylenetetrahydrofolate reductase (FADH2) activity
Parent terms: is a oxidoreductase activity, acting on the CH-NH group of donors, NAD or NADP as acceptor
Child terms with annotated genes: methylenetetrahydrofolate reductase (NADPH) activity (1)
